# Splat_337, allen brain

Organism: Homo sapiens
Source: Human Reference Atlas ASCT+B tables
Organ: allen brain
References: Siletti, Kimberly et al. 2022. "Transcriptomic diversity of cell types across the adult human brain." bioRxiv. https://doi.org/10.1101/2022.10.12.511898; https://doi.org/10.1101/2022.10.12.511898

Gene markers (3):
- TAFA4 (TAFA chemokine like family member 4)
- ONECUT1 (one cut homeobox 1)
- LINC03122 (long independently transcribed non-coding RNA 3122)

Located in: brain
